# regulation of positive thymic T cell selection

Organism: Gallus gallus
Source: Gene Ontology annotations
Aspect: biological process
Evidence codes: IEA electronic annotation

Any process that modulates the frequency, rate or extent of positive thymic T cell selection.

Genes annotated directly (2):
- TOX (thymocyte selection associated high mobility group box): involved in, IEA
- FOXN1 (forkhead box N1): involved in, IEA

Identifier: GO:1902232
Synonyms: regulation of positive thymic T lymphocyte selection; regulation of positive thymic T-cell selection; regulation of positive thymic T-lymphocyte selection
Parent terms: is a regulation of T cell differentiation in thymus
Regulates: regulates positive thymic T cell selection
